Organism: Mus musculus
Source: miEAA, GO Annotations indirect mature

microRNAs (36):
mmu-miR-362-3p, mmu-miR-29a-3p, mmu-miR-205-5p, mmu-miR-3074-1-3p, mmu-miR-17-5p, mmu-miR-155-5p, mmu-miR-126a-3p, mmu-miR-143-3p, mmu-miR-669c-3p, mmu-miR-148b-3p, mmu-miR-329-3p, mmu-miR-324-3p, mmu-miR-541-5p, mmu-miR-344-3p, mmu-miR-148a-3p, mmu-miR-468-3p, mmu-miR-29b-3p, mmu-miR-149-5p, mmu-miR-7a-5p, mmu-miR-709, mmu-miR-466q, mmu-miR-1192, mmu-miR-495-3p, mmu-miR-152-3p, mmu-miR-466m-3p,
mmu-miR-467f, mmu-miR-532-5p, mmu-miR-759, mmu-miR-466f-3p, mmu-miR-370-3p, mmu-miR-466o-3p, mmu-miR-669f-3p, mmu-miR-7b-5p, mmu-miR-511-5p, mmu-miR-30e-5p, mmu-miR-361-5p

microRNA set: negative regulation of gene expression via CpG island methylation (GO:0044027)
